# ichthyosis

Organism: Danio rerio
Source: Alliance of Genome Resources disease annotations
Evidence codes: IEA electronic annotation

A skin disease characterized by drying and scaling of skin with the accumulation of thick scales and cracks that may be painful or bleed.

Associated genes (9):
- slc27a4 (solute carrier family 27 member 4): implicated via orthology, IEA based on SLC27A4 (Hsa)
- abhd4 (abhydrolase domain containing 4, N-acyl phospholipase B): implicated via orthology, IEA based on ICT1 (Sce)
- zgc:158846 (zgc:158846): implicated via orthology, IEA based on KRT2 (Hsa)
- elovl1a (ELOVL fatty acid elongase 1a): implicated via orthology, IEA based on ELOVL1 (Hsa)
- igfbp3 (insulin like growth factor binding protein 3): marker via orthology, IEA based on IGFBP3 (Hsa)
- krt5 (keratin 5): implicated via orthology, IEA based on KRT2 (Hsa)
- mdm2 (MDM2 proto-oncogene): marker via orthology, IEA based on MDM2 (Hsa) | implicated via orthology, IEA based on Mdm2 (Rno)
- elovl1b (ELOVL fatty acid elongase 1b): implicated via orthology, IEA based on ELOVL1 (Hsa)
- krt8 (keratin 8): implicated via orthology, IEA based on KRT2 (Hsa)

Further genes annotated to more specific terms (53):
abca12, abch1, acsl3a, acsl3b, acsl4a, aldh3a1, aldh3a2a, aldh3a2b, aldh3b1, aldh3b4, cers3a, cers3b, cyp4f3, ercc2, foxp3a, foxp3b, gba1, gjb8, gnpnat1, jupa, jupb, krt18a.2, lbr, lmnl3, lrp1aa,
lrp1ab, mbtps2, nipal4, nsdhl, orai1a, orai1b, phgdh, piga, pigl, pnpla1, pnpla3, prss60.1, si:dkey-17e16.9, st14a, st14b, stim1a, stim1b, sts, sult2st1, sult2st2, sult2st3, tgm1, tgm1l2, tgm1l3, tgm1l4,
tgm1l5, tgm1l6, zgc:152891

Identifier: DOID:1697
Synonyms: ichthyoses; non-syndromic ichthyosis; xeroderma; xerodermas
Parent terms: is a keratosis; is a Skin Abnormalities; is a Infant, Newborn, Diseases
Child terms with annotated genes: Stormorken syndrome (4); autosomal recessive congenital ichthyosis (29); bullous congenital ichthyosiform erythroderma (3); Neu-Laxova syndrome 1 (1); keratosis pilaris atrophicans (4); photosensitive trichothiodystrophy 1 (1); CHIME syndrome (1); Sjogren-Larsson syndrome (8); X-linked ichthyosis (3); ichthyosis vulgaris (1); epidermolytic hyperkeratosis (7); IFAP Syndrome (1); Keratitis-Ichthyosis-Deafness Syndrome (1)
